Organism: Gallus gallus
Source: Gene Ontology annotations
Aspect: molecular function
Evidence codes: IEA electronic annotation

Genes annotated directly (1):
- PDZD8 (PDZ domain containing 8): enables, IEA

GO term: mitochondrion-endoplasmic reticulum membrane tether activity
The binding activity of a molecule that brings together a mitochondrial outer membrane and an ER membrane either via membrane lipid binding or by interacting with a mitochondrial outer membrane protein, to establish or maintain the localization of the mitochondrion.
Identifier: GO:0140474
Synonyms: endoplasmic reticulum-mitochondrion membrane adaptor activity; endoplasmic reticulum-mitochondrion membrane tether activity; ER-mitochondrion membrane adaptor activity; ER-mitochondrion membrane tether activity; mitochondrion-endoplasmic reticulum membrane adaptor activity; mitochondrion-ER membrane adaptor activity
Parent terms: is a endoplasmic reticulum-organelle membrane tether activity
